Organism: Homo sapiens
Source: Harmonizome dataset CCLE Cell Line Gene Expression Profiles
Set type: cell line
Association: gene-cell line associations by differential expression of gene across cell lines
Measurement: gene expression by microarray

High expression (78):
CCDC89, CSF1, DHX29, ZNF471, CSMD2, PCDHGB7, HDAC3, C7orf25, SLC14A1, CHI3L1, PCDHB16, MMP3, MROH9, MTCL2, RHOBTB3, PTTG3P, IL7R, SPOCD1, ABLIM3, BOD1, DNAJC25, C1orf94, DCTN3, S1PR3, LRRC37A5P,
TMCO4, TBC1D9B, TRIM23, ROS1, SLC16A2, SYNC, CCDC102B, KLHL27, CMBL, HIGD1B, USB1, CXXC5, NSAP11, NDUFS4, TEX261, MOCS2, ZSCAN31, SLC25A18, ELMOD3, BCL3, FBXL16, ASB5, POLD2, UGT1A8, GCK,
KIF20A, RPL3L, CCL26, RAD1, LOC257396, SOST, CYP2C8, ZNF677, GLIS1, NKX2-5, TAX1BP1, AKAP14, HSPB3, TNS3, BLVRA, ERCC8, C1QTNF2, YKT6, TENT5B, KCTD4, IL7, FAM20C, RSPO3, B4GALT7, UBE2D4,
MAVS, KIAA1191, LPA

Low expression (155):
DUS1L, ATAD1, TRAF6, LIPA, LOC100507600, SMIM8, LOC100506016, LINC00473, TPTE2P6, KLHL9, RNF149, RYR3, HPS1, OR1F2P, OR51B6, DAW1, CT83, TPH2, CHST9, NAT8B, CHRNA1, ARHGEF4, LPAL2, CAPN11, HAND2,
B3GNT8, ACOXL, TFAP2D, ARHGAP19-SLIT1, DGKQ, ACBD4, TNFRSF11A, PIK3CG, TBATA, GPR52, REN, LHFPL3, WDR64, IVNS1ABP, FDCSP, KRT40, PLAA, HSPB2, SPINK7, USP3, CAAP1, B3GAT1, GJA10, RGS10, ATP5MC3,
PMAIP1, GRM8, SLC12A6, TAS2R16, DRC2, KLHL11, ELOA2, RSL24D1, ZC3H11A, RNF139, CELA3B, LINC02145, UROC1, NRCAM, C6orf15, ASIC3, OCLM, PDZD9, IQCF2, MTLN, RNASE11, PHYHIP, ATOH7, VRK2, STAMBPL1,
E2F5, DCST1, ULBP1, PIH1D1, SNAPC5, IGSF1, TMEM204, RGL4, SLC25A45, MRPL9, IFT74, FSCB, IDI2, CHAC1, RNASE2CP, SLC25A2, NLRP7, MIA2, SDE2, TRAT1, LOC51145, LOC100286922, PTEN, PHKA1-AS1, TBX5,
CATSPER2, GPIHBP1, NOP10, NKG7, H2AJ, SSTR4, KCNAB1, SPCS2, CDH12, CPB1, SLC9A2, ERBB4, RIPK3, DLG3, SPAG6, OR8G2P, MYCL, REG3G, MYO1G, LOC100505918, DUOX1, TLNRD1, WNT2B, SIAH2, HAL,
MACROH2A2, ACER1, ARMC3, NEUROD4, CLDN5, UTS2, FAM186A, CFAP206, BRD1, MESP2, CLDN18, CLK2, NYAP1, CD3G, CHSY3, TMEM117, ISM2, RNPEPL1, SI, LCE1B, TLR10, MGMT, PTP4A1, OLIG2, GAD2,
LOC389906, NRK, ANKS1B, HTR5A, ZNF296

Gene list: SW1088
